# Stickler Syndrome, Type VI

Organism: Rattus norvegicus
Source: Rat Genome Database disease ontology annotations
Evidence codes: ISO sequence orthology

A disease characterized by early-onset progressive hearing loss and progressive myopia, with variable manifestation of facial dysmorphism and skeletal anomalies. Caused by homozygous or compound heterozygous mutation in the COL9A3 gene on chromosome 20q13.

Genes annotated directly (1):
- Col9a3 (collagen type IX alpha 3 chain): ISO from OMIM; ISO from ClinVar PMID:24273071

Identifier: DOID:9000819
Synonyms: STICKLER SYNDROME, TYPE 6; STL6
Parent terms: is a Stickler syndrome
